# vein

Organism: Danio rerio
Source: Alliance of Genome Resources curated wild-type expression
Aspect: zebrafish anatomy

Vessels that carry blood to the heart.

Genes expressed here (164):
- abca1a: (Segmentation:20-25 somites, RNA in situ); (Pharyngula:Prim-5, RNA in situ); 1 more
- ackr5: (Pharyngula:Prim-15, RNA in situ); (Segmentation:26+ somites, RNA in situ); 5 more
- adgrl4: (Segmentation:26+ somites, RNA in situ); (Pharyngula:Prim-5, RNA in situ); 1 more
- afap1l1b: (Segmentation:26+ somites, RNA in situ); (Pharyngula:Prim-15, RNA in situ); 5 more
- aldh16a1: (Segmentation:20-25 somites, RNA in situ); (Segmentation:26+ somites, RNA in situ); 1 more
- amdhd2: (Pharyngula:Prim-15, RNA in situ); (Segmentation:26+ somites, RNA in situ); 3 more
- aplnra: (Pharyngula:Prim-5, RNA in situ) PMID:23591790
- aqp7: (Pharyngula:Prim-5, RNA in situ); (Segmentation:26+ somites, RNA in situ); 1 more
- arhgef2a: (Segmentation:20-25 somites, RNA in situ); (Pharyngula:Prim-15, RNA in situ); 3 more
- arl4aa (ARF like GTPase 4Aa): (Pharyngula:Prim-5, RNA in situ); (Segmentation:26+ somites, RNA in situ); 1 more
- arl4ab: (Segmentation:26+ somites, RNA in situ); (Pharyngula:Prim-25, RNA in situ); 3 more
- arnt2: (Larval:Day 4, RNA in situ) PMID:12151636
- arrb2b: (Pharyngula:Prim-5, RNA in situ); (Segmentation:26+ somites, RNA in situ); 1 more
- arrdc2: (Segmentation:26+ somites, RNA in situ); (Pharyngula:Prim-5, RNA in situ); 1 more
- atp1a1a.1 (ATPase Na+/K+ transporting subunit alpha 1a, tandem duplicate 1): (Pharyngula:Prim-25, RNA in situ); (Pharyngula:Prim-15, RNA in situ)
- atp1b1a: (Pharyngula:Prim-15, RNA in situ); (Segmentation:26+ somites, RNA in situ); 3 more
- bmp2b: (Segmentation:20-25 somites, RNA in situ); (Pharyngula:Prim-15, RNA in situ); 3 more
- calcrla (calcitonin receptor like receptor a): (Pharyngula:Prim-25, RNA in situ); (Hatching:Long-pec, RNA in situ); 5 more
- calub: (Segmentation:20-25 somites, RNA in situ); (Segmentation:26+ somites, RNA in situ); 1 more
- cd34: (Pharyngula:Prim-25, RNA in situ); (Segmentation:26+ somites, RNA in situ); 3 more
- cela1.3: (Hatching:Long-pec, RNA in situ)
- cldn5b: (Pharyngula:Prim-5, RNA in situ); (Segmentation:26+ somites, RNA in situ); 1 more
- clec14a: (Pharyngula:High-pec, RNA in situ); (Pharyngula:Prim-15, RNA in situ); 5 more
- cnn3a: (Segmentation:20-25 somites, RNA in situ); (Pharyngula:Prim-5, RNA in situ); 1 more
- copb2: (Pharyngula:Prim-25, RNA in situ); (Pharyngula:Prim-15, RNA in situ)
- cpn1: (Pharyngula:Prim-25, RNA in situ); (Segmentation:20-25 somites, RNA in situ); 5 more
- cpne1 (copine I): (Segmentation:20-25 somites, RNA in situ); (Segmentation:26+ somites, RNA in situ); 1 more
- crip2: (Segmentation:26+ somites, RNA in situ); (Hatching:Long-pec, RNA in situ); 5 more
- csrp1a: (Segmentation:20-25 somites, RNA in situ); (Segmentation:26+ somites, RNA in situ); 1 more
- ctsz: (Segmentation:20-25 somites, RNA in situ); (Pharyngula:Prim-5, RNA in situ); 1 more
- cxcl12b (C-X-C motif chemokine ligand 12b): (Pharyngula:Prim-15, RNA in situ); (Pharyngula:Prim-25, RNA in situ)
- cxcr4a: (Pharyngula:Prim-5, RNA in situ); (Segmentation:26+ somites, RNA in situ); 5 more
- cyp1a: (Larval:Day 5, immunohistochemistry) PMID:12151636
- dab2 (DAB adaptor protein 2): (Pharyngula:High-pec, RNA in situ); (Pharyngula:Prim-15, RNA in situ) PMID:21429985; 12 more
- dnajb11: (Segmentation:26+ somites, RNA in situ); (Pharyngula:Prim-15, RNA in situ); 3 more
- dusp5: (Segmentation:20-25 somites, RNA in situ); (Pharyngula:Prim-5, RNA in situ); 2 more
- elmo1: (Segmentation:26+ somites, RNA in situ); (Segmentation:20-25 somites, RNA in situ); 1 more
- entpd1: (Pharyngula:Prim-5, RNA in situ); (Segmentation:26+ somites, RNA in situ); 1 more
- ephb4a (eph receptor B4a): (Pharyngula:Prim-15, RNA in situ) PMID:25001479; (Pharyngula:Prim-5, RNA in situ) PMID:31156639
- eppk1: (Pharyngula:High-pec, RNA in situ); (Hatching:Long-pec, RNA in situ)
- ets1: (Segmentation:26+ somites, RNA in situ); (Pharyngula:Prim-15, RNA in situ); 3 more
- etsrp: (Pharyngula:Prim-5, RNA in situ)
- fabp4a: (Pharyngula:Prim-25, RNA in situ); (Pharyngula:High-pec, RNA in situ); 5 more
- fam43a: (Pharyngula:Prim-5, RNA in situ); (Segmentation:20-25 somites, RNA in situ); 1 more
- fgfrl1b: (Segmentation:20-25 somites, RNA in situ); (Pharyngula:Prim-5, RNA in situ); 3 more
- fhl1b: (Pharyngula:Prim-15, RNA in situ); (Pharyngula:Prim-25, RNA in situ)
- fkbp10b: (Segmentation:26+ somites, RNA in situ); (Pharyngula:Prim-5, RNA in situ); 1 more
- fli1: (Pharyngula:High-pec, RNA in situ); (Segmentation:20-25 somites, RNA in situ); 5 more
- flt4: (Pharyngula:Prim-5, RNA in situ) PMID:15936346; (Pharyngula:Prim-5, RNA in situ) PMID:23818617; 33 more
- foxc1a: (Segmentation:26+ somites, RNA in situ); (Segmentation:20-25 somites, RNA in situ); 1 more
- ftr82: (Pharyngula:Prim-25, RNA in situ); (Hatching:Long-pec, RNA in situ); 2 more
- fuca2: (Pharyngula:Prim-25, RNA in situ); (Segmentation:20-25 somites, RNA in situ); 3 more
- fzd2 (frizzled class receptor 2): (Segmentation:20-25 somites, RNA in situ); (Pharyngula:Prim-5, RNA in situ); 1 more
- fzd7b: (Pharyngula:Prim-5, RNA in situ); (Segmentation:20-25 somites, RNA in situ); 1 more
- gapdhs: (Pharyngula:Prim-25, RNA in situ); (Pharyngula:Prim-15, RNA in situ)
- gb:bg305838: (Pharyngula:Prim-5, RNA in situ) PMID:16999953
- gdf6a: (Pharyngula:Prim-25, RNA in situ); (Segmentation:20-25 somites, RNA in situ); 3 more
- gja1b: (Pharyngula:Prim-5, RNA in situ); (Segmentation:26+ somites, RNA in situ); 1 more
- glud1a: (Hatching:Long-pec, RNA in situ); (Pharyngula:High-pec, RNA in situ)
- glula: (Pharyngula:Prim-15, RNA in situ); (Hatching:Long-pec, RNA in situ); 2 more
- gnai2a: (Pharyngula:Prim-5, RNA in situ); (Segmentation:26+ somites, RNA in situ); 1 more
- guk1a (guanylate kinase 1a): (Segmentation:26+ somites, RNA in situ); (Pharyngula:Prim-15, RNA in situ); 5 more
- hapln3: (Pharyngula:Prim-5, RNA in situ); (Segmentation:26+ somites, RNA in situ); 1 more
- heg1: (Pharyngula:Prim-25, RNA in situ); (Hatching:Long-pec, RNA in situ); 5 more
- hmox1b (heme oxygenase 1b): (Segmentation:26+ somites, RNA in situ); (Pharyngula:Prim-5, RNA in situ); 1 more
- ifi30a (IFI30 lysosomal thiol reductase a): (Hatching:Long-pec, RNA in situ); (Pharyngula:High-pec, RNA in situ); 2 more
- igfbp1a: (Segmentation:20-25 somites, RNA in situ); (Pharyngula:Prim-5, RNA in situ); 5 more
- il13ra2: (Pharyngula:Prim-5, RNA in situ); (Segmentation:26+ somites, RNA in situ); 1 more
- ildr2b: (Segmentation:20-25 somites, RNA in situ); (Segmentation:26+ somites, RNA in situ); 1 more
- im:6911889: (Segmentation:20-25 somites, RNA in situ); (Pharyngula:Prim-5, RNA in situ); 1 more
- im:7149055: (Segmentation:26+ somites, RNA in situ); (Segmentation:20-25 somites, RNA in situ); 1 more
- inka1b: (Segmentation:20-25 somites, RNA in situ); (Segmentation:26+ somites, RNA in situ); 1 more
- jak1: (Segmentation:26+ somites, RNA in situ); (Pharyngula:Prim-5, RNA in situ); 1 more
- jam2a: (Pharyngula:Prim-15, RNA in situ); (Pharyngula:Prim-25, RNA in situ)
- krt18a.1: (Segmentation:20-25 somites, RNA in situ); (Pharyngula:Prim-5, RNA in situ); 1 more
- krt18b: (Pharyngula:Prim-15, RNA in situ); (Segmentation:26+ somites, RNA in situ); 3 more
- lama4 (laminin subunit alpha 4): (Pharyngula:High-pec, RNA in situ); (Hatching:Long-pec, RNA in situ)
- lamp2: (Pharyngula:Prim-15, RNA in situ); (Pharyngula:Prim-25, RNA in situ); 3 more
- ldb2a: (Pharyngula:Prim-5, RNA in situ) PMID:9507128
- lgmn (legumain): (Pharyngula:Prim-25, RNA in situ); (Pharyngula:High-pec, RNA in situ); 5 more
- lima1a: (Segmentation:20-25 somites, RNA in situ); (Pharyngula:Prim-5, RNA in situ); 1 more
- llgl2: (Segmentation:26+ somites, RNA in situ); (Pharyngula:Prim-5, RNA in situ); 1 more
- lmo4la: (Segmentation:26+ somites, RNA in situ); (Pharyngula:Prim-5, RNA in situ); 1 more
- lrrc15: (Pharyngula:Prim-25, RNA in situ); (Segmentation:20-25 somites, RNA in situ); 3 more
- mafba: (Hatching:Long-pec, RNA in situ) PMID:26253536; (Pharyngula:Prim-25, RNA in situ) PMID:26253536; 1 more
- mafbb (v-maf avian musculoaponeurotic fibrosarcoma oncogene homolog Bb): (Pharyngula:Prim-15, RNA in situ); (Hatching:Long-pec, RNA in situ); 5 more
- map1lc3b: (Pharyngula:Prim-5, RNA in situ); (Segmentation:26+ somites, RNA in situ); 1 more
- mef2cb: (Pharyngula:Prim-5, RNA in situ) PMID:22750409
- mgme1: (Pharyngula:Prim-5, RNA in situ); (Segmentation:26+ somites, RNA in situ); 1 more
- micall2a: (Pharyngula:High-pec, RNA in situ); (Segmentation:26+ somites, RNA in situ); 5 more
- mmp17b: (Segmentation:26+ somites, RNA in situ); (Segmentation:20-25 somites, RNA in situ); 1 more
- mrc1a: (Pharyngula:Prim-5, RNA in situ) PMID:26572615
- ms4a17a.5: (Pharyngula:Prim-15, RNA in situ); (Pharyngula:Prim-5, RNA in situ); 5 more
- mtmr8: (Pharyngula:Prim-15, RNA in situ); (Segmentation:26+ somites, RNA in situ); 3 more
- myl9a: (Segmentation:20-25 somites, RNA in situ); (Pharyngula:Prim-5, RNA in situ); 1 more
- npl: (Pharyngula:Prim-5, RNA in situ); (Segmentation:20-25 somites, RNA in situ); 3 more
- nr2f1b: (Pharyngula:Prim-5, RNA in situ); (Segmentation:20-25 somites, RNA in situ); 1 more
- nrros: (Pharyngula:Prim-25, RNA in situ); (Pharyngula:Prim-15, RNA in situ)
- nucb2a: (Pharyngula:Prim-5, RNA in situ); (Segmentation:20-25 somites, RNA in situ); 1 more
- osr1: (Segmentation:20-25 somites, RNA in situ); (Segmentation:26+ somites, RNA in situ); 5 more
- pald1a: (Pharyngula:Prim-25, RNA in situ); (Pharyngula:Prim-15, RNA in situ); 5 more
- parp16: (Pharyngula:Prim-25, RNA in situ); (Pharyngula:Prim-15, RNA in situ); 3 more
- pdgfba: (Pharyngula:Prim-25, RNA in situ); (Pharyngula:Prim-15, RNA in situ)
- pepd: (Pharyngula:Prim-5, RNA in situ); (Segmentation:26+ somites, RNA in situ); 1 more
- pfn1: (Pharyngula:High-pec, RNA in situ); (Hatching:Long-pec, RNA in situ)
- pfn2b: (Segmentation:20-25 somites, RNA in situ); (Segmentation:26+ somites, RNA in situ); 1 more
- plvapb: (Segmentation:20-25 somites, RNA in situ) PMID:19797767; (Hatching:Long-pec, RNA in situ) PMID:18193022
- prcp: (Segmentation:26+ somites, RNA in situ); (Pharyngula:Prim-25, RNA in situ); 5 more
- ptpn2b: (Hatching:Long-pec, RNA in situ); (Pharyngula:High-pec, RNA in situ); 3 more
- ptprk: (Pharyngula:Prim-5, RNA in situ); (Segmentation:20-25 somites, RNA in situ); 1 more
- ptprma: (Pharyngula:Prim-25, RNA in situ); (Pharyngula:Prim-5, RNA in situ); 3 more
- rab11bb: (Pharyngula:Prim-25, RNA in situ); (Pharyngula:Prim-15, RNA in situ)
- rab13: (Pharyngula:Prim-5, RNA in situ); (Segmentation:20-25 somites, RNA in situ); 1 more
- rab14: (Segmentation:20-25 somites, RNA in situ); (Segmentation:26+ somites, RNA in situ); 1 more
- rap1b: (Pharyngula:Prim-15, RNA in situ); (Pharyngula:Prim-25, RNA in situ); 3 more
- rhoua: (Segmentation:20-25 somites, RNA in situ); (Pharyngula:Prim-5, RNA in situ); 1 more
- robo4: (Segmentation:26+ somites, RNA in situ); (Segmentation:20-25 somites, RNA in situ); 1 more
- rpa3: (Pharyngula:Prim-5, RNA in situ); (Segmentation:26+ somites, RNA in situ); 1 more
- rrbp1a: (Segmentation:20-25 somites, RNA in situ); (Segmentation:26+ somites, RNA in situ); 1 more
- sb:cb166: (Segmentation:20-25 somites, RNA in situ); (Segmentation:26+ somites, RNA in situ); 1 more
- sb:cb234: (Segmentation:26+ somites, RNA in situ); (Pharyngula:Prim-5, RNA in situ); 3 more
- sb:cb247 (sb:cb247): (Segmentation:26+ somites, RNA in situ); (Pharyngula:Prim-5, RNA in situ); 3 more
- sdc2: (Segmentation:20-25 somites, RNA in situ); (Segmentation:26+ somites, RNA in situ); 3 more
- selenbp1: (Pharyngula:Prim-5, RNA in situ); (Segmentation:20-25 somites, RNA in situ); 1 more
- selenoh: (Segmentation:20-25 somites, RNA in situ); (Segmentation:26+ somites, RNA in situ); 1 more
- selenop: (Pharyngula:High-pec, RNA in situ); (Pharyngula:Prim-25, RNA in situ); 2 more
- septin2: (Pharyngula:Prim-5, RNA in situ); (Segmentation:26+ somites, RNA in situ); 1 more
- septin9a: (Pharyngula:High-pec, RNA in situ); (Pharyngula:Prim-5, RNA in situ); 3 more
- serp1 (stress-associated endoplasmic reticulum protein 1): (Pharyngula:Prim-5, RNA in situ); (Segmentation:20-25 somites, RNA in situ); 1 more
- sgk1: (Pharyngula:High-pec, RNA in situ); (Pharyngula:Prim-5, RNA in situ); 5 more
- sh3gl1b: (Segmentation:20-25 somites, RNA in situ); (Pharyngula:Prim-5, RNA in situ); 1 more
- si:dkey-222f8.3: (Pharyngula:Prim-25, RNA in situ); (Pharyngula:Prim-5, RNA in situ); 3 more
- si:dkey-27i16.2: (Pharyngula:Prim-15, RNA in situ); (Segmentation:20-25 somites, RNA in situ); 3 more
- si:dkey-52l18.4: (Pharyngula:High-pec, RNA in situ); (Hatching:Long-pec, RNA in situ); 5 more
- slc17a5: (Segmentation:20-25 somites, RNA in situ); (Pharyngula:Prim-5, RNA in situ); 1 more
- slc25a24: (Pharyngula:Prim-5, RNA in situ); (Segmentation:26+ somites, RNA in situ); 1 more
- slc4a2b: (Pharyngula:Prim-25, RNA in situ); (Pharyngula:High-pec, RNA in situ); 2 more
- smc2: (Pharyngula:Prim-5, RNA in situ); (Segmentation:20-25 somites, RNA in situ); 1 more
- smox: (Pharyngula:Prim-15, RNA in situ); (Pharyngula:High-pec, RNA in situ); 5 more
- snx11: (Pharyngula:Prim-5, RNA in situ); (Segmentation:20-25 somites, RNA in situ); 1 more
- snx1a: (Segmentation:26+ somites, RNA in situ); (Pharyngula:Prim-5, RNA in situ); 1 more
- snx5: (Segmentation:26+ somites, RNA in situ); (Pharyngula:Prim-5, RNA in situ); 1 more
- snx8a: (Pharyngula:Prim-25, RNA in situ); (Hatching:Long-pec, RNA in situ); 5 more
- sox7: (Segmentation:20-25 somites, RNA in situ); (Segmentation:26+ somites, RNA in situ); 1 more
- sult2st1: (Pharyngula:Prim-5, RNA in situ); (Segmentation:20-25 somites, RNA in situ); 3 more
- swap70b (switching B cell complex subunit SWAP70b): (Segmentation:26+ somites, RNA in situ); (Segmentation:20-25 somites, RNA in situ); 1 more
- tagln2: (Pharyngula:Prim-15, RNA in situ); (Segmentation:20-25 somites, RNA in situ); 5 more
- tek: (Pharyngula:Prim-5, RNA in situ) PMID:9603430
- tfe3a (transcription factor binding to IGHM enhancer 3a): (Pharyngula:Prim-15, RNA in situ); (Pharyngula:Prim-25, RNA in situ)
- tgfbr2b: (Segmentation:26+ somites, RNA in situ); (Segmentation:20-25 somites, RNA in situ); 3 more
- tie1: (Pharyngula:Prim-15, RNA in situ); (Segmentation:20-25 somites, RNA in situ); 3 more
- tln1 (talin 1): (Pharyngula:Prim-5, RNA in situ); (Segmentation:20-25 somites, RNA in situ); 1 more
- tmem88a: (Pharyngula:Prim-25, RNA in situ); (Pharyngula:Prim-15, RNA in situ)
- tpm4b: (Segmentation:26+ somites, RNA in situ); (Pharyngula:Prim-5, RNA in situ); 3 more
- tpte: (Pharyngula:Prim-5, RNA in situ); (Segmentation:20-25 somites, RNA in situ); 1 more
- txnipa (thioredoxin interacting protein a): (Pharyngula:Prim-15, RNA in situ); (Pharyngula:Prim-5, RNA in situ); 3 more
- ugt1b1: (Pharyngula:Prim-15, RNA in situ); (Pharyngula:Prim-25, RNA in situ)
- zbtb2b: (Pharyngula:Prim-5, RNA in situ); (Segmentation:20-25 somites, RNA in situ); 1 more
- zfp36l1a: (Pharyngula:Prim-5, RNA in situ); (Segmentation:26+ somites, RNA in situ); 1 more
- zgc:110239: (Segmentation:26+ somites, RNA in situ); (Pharyngula:Prim-5, RNA in situ); 1 more
- zgc:64022: (Pharyngula:Prim-15, RNA in situ); (Pharyngula:Prim-25, RNA in situ)
- zgc:64051 (zgc:64051): (Pharyngula:Prim-15, RNA in situ); (Pharyngula:Prim-5, RNA in situ); 3 more
- znf703: (Pharyngula:Prim-15, RNA in situ); (Segmentation:26+ somites, RNA in situ); 3 more
- znf710a: (Pharyngula:Prim-5, RNA in situ); (Segmentation:20-25 somites, RNA in situ); 1 more

Further genes annotated to more specific terms (189):
acvrl1, adarb1b, adtrp1, ahr2, alpl, antxr1c, aplnrb, aqp8a.1, arap3, arhgap29a, atoh8, bcl6b, bhlhe40, bhlhe41, birc2, birc5b, bmp4, bmpr1aa, bmpr1ab, bmpr2a, bmpr2b, cald1b, casp21, ccl25b, ccm2,
cd248b, cdh5, cemip2, cldn5a, cnn2, col12a1a, col4a1, col4a2, colec12, ddit4, ddx18, dre-mir-107, dre-mir-221, dre-mir-222, ecscr, efnb2a, elf3, elmo2, emilin1a, emilin2b, eng, enox1, enpp2, erg, esama,
esamb, f2r, fam76b, fgd5a, fgfr1a, fgfr2, fli1rs, flt1, fmnl3, foxl2a, foxl2b, gata2a, gipc1, gjb8, gtpbp1l, hapln1b, hdac3, hhex, hlx1, hmga2, hoxc9a, hspa12b, hspg2, icam3, iqgap1,
iqgap2, itga4, itga5, itga9, kank4, kdr, kdrl, kif11, klf2a, klf2b, krit1, lcp1, limk1a, limk2, lrp1aa, lyve1a, lyve1b, lyz, mb, mcamb, mical3a, micall2b, mmd, mmd2a, mmp13b,
mmp2, mt2, myo6a, naa35, ncor2, nova2, nr2f2, nrp1a, nrp1b, nrp2a, ntn4, otc, p2ry12, pak2a, pank2, pax1b, pdgfrb, pdlim3a, pdlim3b, plk2b, plxnd1, prkci, prox1a, prox3, ptger3,
ptger4b, rasgrp4, rasip1, rbm24b, rbp4, rhocb, rprma, rprmb, rprml, s1pr1, sap30l, sec14l8, sele, selp, sh3gl3b, she, si:dkey-28n18.9, si:dkeyp-97a10.2, slc16a2, slc20a1a, slc25a38a, slc25a38b, slc34a2aas, slc6a6b, snrkb,
sox17, sox18, st3gal2, st8sia6, stab1, stab2, stat1b, sulf1, sulf2a, sulf2b, tab2, tac1, tal1, tbx2a, tcf15, tgfb1a, tgfb1b, tgfbr3, thrab, thsd1, tjp1b, tjp2a, tjp3, tpm4a, traf4a,
trim33, tspan18a, tspo, unc5b, vap, vegfaa, vegfba, vegfc, vwf, wnk1a, wnk1b, wu:fc25e04, wu:fd56d05, yrk

Identifier: ZFA:0000082
Parent terms: is a blood vessel; part of blood vasculature
Child terms with annotated genes: median axial vein (3); caudal vein (6); common cardinal vein (50); anterior cardinal vein (4); posterior cardinal vein (160); primordial hindbrain channel (27); intersegmental vein (5); posterior caudal vein (12); anterior cerebral vein (3); mid cerebral vein (33); primordial midbrain channel (17); primary head sinus (13); posterior cerebral vein (1); dorsal longitudinal vein (3); optic vein (5); parachordal vessel (1); subintestinal vein (7); hyaloid vein (2); pectoral vein (1); hepatic portal vein (1); mesencephalic vein (5)
